Organism: Danio rerio
Source: Gene Ontology annotations
Aspect: biological process
Evidence codes: IBA biological aspect of ancestor; IEA electronic annotation; IGI genetic interaction; IMP mutant phenotype

Genes annotated directly (37):
- alpk2 (alpha kinase 2): acts upstream of or within, IMP PMID:29888752
- cald1b (caldesmon 1b): acts upstream of or within, IMP PMID:19000902
- ccm2l (CCM2 like scaffold protein): acts upstream of or within, IGI with ZFIN:ZDB-MRPHLNO-060821-1, ZFIN:ZDB-MRPHLNO-130531-1 PMID:23328253; IGI with ZFIN:ZDB-MRPHLNO-060821-1, ZFIN:ZDB-MRPHLNO-130531-2 PMID:23328253; IMP PMID:23328253
- cmlc1 (cardiac myosin light chain-1): acts upstream of or within, IMP PMID:19168438
- dsc2l (desmocollin 2 like): involved in, IMP PMID:33784018
- fbn3 (fibrillin 3): acts upstream of or within, IGI with ZFIN:ZDB-GENO-130718-5 PMID:9007249; IMP PMID:9007249
- fgf8a (fibroblast growth factor 8a): acts upstream of or within, IMP PMID:18639539
- fn1a (fibronectin 1a): acts upstream of or within, IMP PMID:9007249
- gnptab (N-acetylglucosamine-1-phosphate transferase subunits alpha and beta): acts upstream of or within, IMP PMID:33055423
- hand2: acts upstream of or within, IMP PMID:17637246; IGI with ZFIN:ZDB-MRPHLNO-070529-1, ZFIN:ZDB-MRPHLNO-070529-2, ZFIN:ZDB-MRPHLNO-070529-3, ZFIN:ZDB-MRPHLNO-070529-4 PMID:19607825; IMP PMID:19607825; IGI with ZFIN:ZDB-GENO-190422-4 PMID:30355621; 1 more
- hmgcrb (3-hydroxy-3-methylglutaryl-CoA reductase b): acts upstream of or within, IMP PMID:17276918
- igf1ra (insulin like growth factor 1a receptor): acts upstream of or within, IGI with ZFIN:ZDB-MRPHLNO-061130-3, ZFIN:ZDB-MRPHLNO-061130-4, ZFIN:ZDB-MRPHLNO-061130-5, ZFIN:ZDB-MRPHLNO-061130-6 PMID:17332774
- igf1rb (insulin like growth factor 1b receptor): acts upstream of or within, IGI with ZFIN:ZDB-MRPHLNO-061130-3, ZFIN:ZDB-MRPHLNO-061130-4, ZFIN:ZDB-MRPHLNO-061130-5, ZFIN:ZDB-MRPHLNO-061130-6 PMID:17332774
- krit1 (KRIT1 ankyrin repeat containing): acts upstream of or within, IMP PMID:17531218; IGI with ZFIN:ZDB-MRPHLNO-060821-1, ZFIN:ZDB-MRPHLNO-130531-1 PMID:23328253; IGI with ZFIN:ZDB-MRPHLNO-060821-1, ZFIN:ZDB-MRPHLNO-130531-2 PMID:23328253; IGI with rock1 PMID:30030370; 2 more
- mixl1 (Mix paired-like homeobox): acts upstream of or within, IMP PMID:12397099
- mmd (monocyte to macrophage differentiation-associated): acts upstream of or within, IGI with ZFIN:ZDB-MRPHLNO-130115-2, ZFIN:ZDB-MRPHLNO-130115-4 PMID:22814753; IMP PMID:22814753
- mybpc3 (myosin binding protein C3): acts upstream of or within, IMP PMID:36012114
- myl2b (myosin, light chain 2b, regulatory, cardiac, slow): acts upstream of or within, IMP PMID:35993536
- mylk3 (myosin light chain kinase 3): acts upstream of or within, IMP PMID:17885681
- nkx2-5 (NK2 homeobox 5): acts upstream of or within, IGI with ZFIN:ZDB-MRPHLNO-090826-10, ZFIN:ZDB-MRPHLNO-090916-1 PMID:19158954; IMP PMID:19158954
- pbx2 (pre-B-cell leukemia homeobox 2): acts upstream of or within, IGI with ZFIN:ZDB-MRPHLNO-070529-1, ZFIN:ZDB-MRPHLNO-070529-2, ZFIN:ZDB-MRPHLNO-070529-3, ZFIN:ZDB-MRPHLNO-070529-4 PMID:19607825
- pdcd10a (programmed cell death 10a): acts upstream of or within, IGI with ZFIN:ZDB-MRPHLNO-090625-1 PMID:22182521 | involved in, IEA
- pdcd10b (programmed cell death 10b): acts upstream of or within, IGI with ZFIN:ZDB-MRPHLNO-090625-1 PMID:22182521 | involved in, IEA
- ptpn21 (protein tyrosine phosphatase non-receptor type 21): acts upstream of or within, IMP PMID:17893246
- rbpms2a (RNA binding protein, mRNA processing factor 2a): acts upstream of or within, IMP PMID:36367103
- rock2a (rho-associated, coiled-coil containing protein kinase 2a): acts upstream of or within, IMP PMID:30030370
- s1pr2 (sphingosine-1-phosphate receptor 2): acts upstream of or within, IGI with ZFIN:ZDB-GENO-070911-2, ZFIN:ZDB-MRPHLNO-070911-2 PMID:17230219; IMP PMID:17230219; IMP PMID:9007249
- scn12aa (sodium channel, voltage gated, type XII, alpha a): acts upstream of or within, IGI with ZFIN:ZDB-MRPHLNO-100616-1, ZFIN:ZDB-MRPHLNO-100616-3 PMID:20339120; IGI with ZFIN:ZDB-MRPHLNO-100616-1, ZFIN:ZDB-MRPHLNO-120105-1 PMID:20339120; IMP PMID:20339120
- sebox (SEBOX homeobox): acts upstream of or within, IGI with ZFIN:ZDB-GENO-070301-1, ZFIN:ZDB-MRPHLNO-051112-5 PMID:12397099
- setd7 (SET domain containing 7, histone lysine methyltransferase): acts upstream of or within, IGI with ZFIN:ZDB-MRPHLNO-151013-5, ZFIN:ZDB-MRPHLNO-151013-6 PMID:25997738; IMP PMID:25997738
- smarcc1a (SWI/SNF related BAF chromatin remodeling complex subunit C1a): acts upstream of or within, IMP PMID:28753627
- smarcd3b (SWI/SNF related BAF chromatin remodeling complex subunit D3b): acts upstream of or within, IGI with ZFIN:ZDB-MRPHLNO-060328-2, ZFIN:ZDB-MRPHLNO-060522-2, ZFIN:ZDB-MRPHLNO-070409-1 PMID:21715426
- smyd3 (SET and MYND domain containing 3): acts upstream of or within, IGI with ZFIN:ZDB-MRPHLNO-151013-5, ZFIN:ZDB-MRPHLNO-151013-6 PMID:25997738; IMP PMID:25997738
- smyd4 (SET and MYND domain containing 4): acts upstream of or within, IMP PMID:30110327
- sphk2 (sphingosine kinase 2): acts upstream of or within, IMP PMID:25907554
- tal1 (T-cell acute lymphocytic leukemia 1): acts upstream of or within, IGI with etsrp PMID:17681136
- tbx5a (T-box transcription factor 5a): acts upstream of or within, IGI with ZFIN:ZDB-MRPHLNO-060328-2, ZFIN:ZDB-MRPHLNO-060522-2, ZFIN:ZDB-MRPHLNO-070409-1 PMID:21715426; IMP PMID:23226307

Genes annotated directly: involved in, IBA (4):
- chd7 (chromodomain helicase DNA binding protein 7)
- nipbla (NIPBL cohesin loading factor a)
- nipblb (NIPBL cohesin loading factor b)
- tbxta (T-box transcription factor Ta)

Genes annotated directly: involved in, IEA (8):
dchs1a, dchs1b, fat4, hmcn1, mylk5, mylka, myom3, obscna

Further genes annotated to more specific terms (119):
acana, acvr1l, adap2, adgrg6, adprhl1, alcama, apc, apex1, arnt2, atoh8, atp2a2a, atp6v0d1, bbs4, bbs5, bmpr2a, cacnb2a, cadm4, camk2a, camk2g1, cc2d1a, ccdc40, cdx4, cemip2, cenpf, cep104,
cep162, chrd, cxxc5a, cyp26a1, dand5, dnaaf1, dnaaf11, dpf3, dzip1, ednrab, ep300b, fermt2, fhl1a, foxh1, foxj1a, foxj1b, foxk2a, foxk2b, foxn4, gdf3, gja3, glrx2, gpr22a, grk3, grk5l,
gsk3ba, hace1, hdac1, invs, isl2b, klf2a, llgl1, lrrc39, ltbp3, mef2ca, mef2cb, meis1b, mical2b, mkks, mstnb, myo1d, ndrg4, nek8, nkd1, nphp3, npnta, nr2f1a, nucleolin, pak1, pals1a,
pdgfaa, pdgfra, pdlim7, piezo2a, pkd2, pkp2, popdc1, popdc2, ppp2r3a, prkd2, rad21a, rangrf, rbfox2, rbm24a, rbm24b, ripply3, rp2, sap30l, setdb2, shha, skia, smad5, smo, snx10a, spaw,
spns2, tafazzin, tbx1, tbx20, tbx2b, tcap, tdgf1, ttc8, ttn.1, ube2ia, ube2ib, vcana, vdra, vdrb, vegfaa, wnt11f2, wtip, yap1, zfpm1

GO term: heart morphogenesis
The developmental process in which the heart is generated and organized. The heart is a hollow, muscular organ, which, by contracting rhythmically, keeps up the circulation of the blood.
Identifier: GO:0003007
Parent terms: is a animal organ morphogenesis; part of heart development
Child terms with annotated genes: cardiogenic plate morphogenesis (1); embryonic heart tube morphogenesis (95); outflow tract morphogenesis (5); endocardial cushion morphogenesis (4); cardiac chamber morphogenesis (16); growth involved in heart morphogenesis (1); atrial ventricular junction remodeling (2); heart rudiment morphogenesis (8); cardiac muscle tissue morphogenesis (12); heart formation (14); cell adhesion involved in heart morphogenesis (1)
